vMP2 tract
Drosophila melanogaster, FlyBase phenotype annotations (phenotypic class, or the anatomical structure affected)

Tract of the ventral nerve cord pioneered by a vMP2 neuron, which projects anteriorly in a medial fascicle and extends across segment boundaries (Schmid et al., 1999; Bossing et al., 1996).

Identifier: FBbt:00001643
Synonyms: ventral MP2
Parent terms: is a thoracic-abdominal pioneer tract

Genes whose perturbation gives this phenotype (3):
- N (Notch): N<l1N-ts1> (embryonic stage) PMID:21447553
- robo1 (roundabout 1): robo1<8> PMID:10751187
- Wnt5 (Wnt oncogene analog 5): Wnt5<400> PMID:21117153
